Set: PMC5062961-supp Gkw512 nar-01087-z-2016-File011.xlsx-pathways Myod Only Diff Down Tx-Genes In Overlap Names
Species: Homo sapiens
Database: Enrichr library Rummagene signatures
Study: PMC5062961
Set type: gene sets mined from supplementary tables of open-access papers
Resource: https://rummagene.com/

Labelled down (12):
- CCNB1 (cyclin B1)
- CES2 (carboxylesterase 2)
- CHKB (choline kinase beta)
- ELP2 (elongator acetyltransferase complex subunit 2)
- GINS4 (GINS complex subunit 4)
- GPHN (gephyrin)
- KLC1 (kinesin light chain 1)
- MLH3 (mutL homolog 3)
- PANX1 (pannexin 1)
- RND1 (Rho family GTPase 1)
- SLC25A20 (solute carrier family 25 member 20)
- SUMF1 (sulfatase modifying factor 1)
